Ixabepilone
Homo sapiens, Enrichr library IDG Drug Targets 2022

Set type: protein targets of a drug or compound
Resource: https://drugcentral.org/

Genes (9):
- TUBB (tubulin beta class I)
- TUBB1 (tubulin beta 1 class VI)
- TUBB2A (tubulin beta 2A class IIa)
- TUBB2B (tubulin beta 2B class IIb)
- TUBB3 (tubulin beta 3 class III)
- TUBB4A (tubulin beta 4A class IVa)
- TUBB4B (tubulin beta 4B class IVb)
- TUBB6 (tubulin beta 6 class V)
- TUBB8 (tubulin beta 8 class VIII)
